Relations of Homo sapiens EPC1 in MSigDB transcription factor motif sets, through Pathway Commons

EPC1 has its expression controlled by ARNT; E2F1; E4F1; ETV4; GTF3A; LEF1; MAX; MYB; MYC; OR5I1; PAX3; PAX4; PDX1; SMAD4; SP1; SREBF1; TFCP2; XBP1; YY1; ZBTB14.